# oligosaccharide metabolic process (GO:0009311)

Organism: Caenorhabditis elegans
Source: WormEnrichr library Coexpression Predicted GO Biological Process 2018
Set type: genes predicted for the term from their co-expression with genes already linked to it

Genes (115):
exc-5 lin-18 soc-2 vha-5 klc-2 plc-1 jnk-1 zoo-1 lgc-50 tpa-1 unc-64 egl-8 uig-1 unc-13 twk-8 ace-2 pat-4 marc-5 set-30 eff-1 deb-1 cgt-1 syd-1 snf-11 cpna-5
pha-1 ceh-18 acy-1 F10E7.9 lin-14 nekl-3 dlk-1 tax-6 unc-49 acr-8 hlb-1 egl-10 dep-1 camt-1 gldi-7 unc-36 mrp-1 pde-1 ldb-1 egl-19 kin-29 ZC190.4 pgp-10 rrc-1 cdk-14
gpa-7 apa-2 cka-2 pdfr-1 shn-1 lin-17 ptp-3 aex-3 dgk-1 ckr-2 unc-112 dre-1 F21D12.3 nlg-1 dyc-1 cal-2 stn-1 hif-1 acy-3 mapk-15 blmp-1 lin-2 slo-1 unc-83 unc-68
eps-8 jph-1 unc-73 nhr-3 egl-15 unc-43 rpl-11.2 sad-1 egl-44 gpa-3 gbb-1 pxl-1 sem-4 mca-2 pat-2 plx-2 cfi-1 dpy-31 unc-70 cwn-1 unc-44 unc-103 efn-2 cysl-1 tom-1
madd-2 unc-82 kcc-2 F43B10.1 syg-1 ptl-1 unc-7 F54D1.6 aat-5 abts-3 rei-2 bug-1 unc-9 frm-3 sup-37
